Organism: Homo sapiens
Source: Probes & Drugs

Targets (5):
- PIK3CA (phosphatidylinositol-4,5-bisphosphate 3-kinase catalytic subunit alpha): biochemical pActivity 4.72
- PIK3CB (phosphatidylinositol-4,5-bisphosphate 3-kinase catalytic subunit beta): biochemical pActivity 4.0
- PIK3CD (phosphatidylinositol-4,5-bisphosphate 3-kinase catalytic subunit delta): biochemical pActivity 4.75
- PIK3CG (phosphatidylinositol-4,5-bisphosphate 3-kinase catalytic subunit gamma): biochemical pActivity 4.82
- PRKDC (protein kinase, DNA-activated, catalytic subunit): biochemical pActivity 5.3

Compound: PD242384
